Organism: Arabidopsis thaliana
Source: Gene Ontology annotations
Aspect: biological process
Evidence codes: IBA biological aspect of ancestor; IEA electronic annotation; IMP mutant phenotype

Genes annotated directly (4):
- 5-FCL (5-formyltetrahydrofolate cycloligase): acts upstream of or within, IMP PMID:15888445
- AT4G17360 (Formyl transferase): acts upstream of or within, IMP PMID:18628352 | involved in, IBA; IEA
- AT5G47435 (formyltetrahydrofolate deformylase): acts upstream of or within, IMP PMID:18628352 | involved in, IBA; IEA
- AT3G12290 (Amino acid dehydrogenase family protein): acts upstream of or within, IMP PMID:27291711

Genes annotated directly: involved in, IBA (7):
SHM1 SHM2 EDA36 SHM6 SHM4 SHM3 SHM7

Further genes annotated to more specific terms (19):
AT2G20830, AT2G21550, FOLB2, GLA1, MTHFR1, AT2G38660, AT1G69190, AT4G30000, ADCL, AT3G07270, FOLB3, THY-1, THY-2, EMB3127, THFS, FOLB1, AT4G00600, MTHFR2, emb1997

GO term: tetrahydrofolate metabolic process
The chemical reactions and pathways involving tetrahydrofolate, 5,6,7,8-tetrahydrofolic acid, a folate derivative bearing additional hydrogens on the pterin group.
Identifier: GO:0046653
Synonyms: tetrahydrofolate metabolism
Parent terms: is a folic acid-containing compound metabolic process
Child terms with annotated genes: tetrahydrofolate biosynthetic process (28)
